microRNA set: GO0042608 t cell receptor binding
Species: Mus musculus
Database: miEAA, miRWalk GO mature

microRNAs (3):
mmu-miR-297a-5p, mmu-miR-301b-3p, mmu-miR-758-3p
